Organism: Homo sapiens
Source: ChEA3, ENCODE ChIP-seq library
Content: genes bound by the factor in one ENCODE ChIP-seq experiment

Putative targets (1835):
ZBTB6, EIF4E2, KANK1, HLF, RHBDD2, TSNAX, PPP4R3B, FBXO42, COA5, THOP1, SPHK2, VMP1, TAMM41, DIS3L2, PIGG, METTL3, NUP205, LRRC40, NAA20, PTPN14, PAAF1, DPY19L4, RIPK2, ROGDI, AHCYL1,
RNF139, SPSB3, MMACHC, FOXO1, DDX51, YWHAQ, SLC3A2, ANKDD1A, ALDH5A1, FRA10AC1, YIPF3, POFUT1, PPA1, ZNF580, DGUOK, TMEM222, SACM1L, WLS, EXOC2, PSMB4, LAMP1, ENGASE, ZDHHC2, SNHG20, IMMP2L,
KDM5A, ATP5ME, FDFT1, BAX, DOCK7, MTSS2, USP4, MRPL52, SENP5, EEF1B2, ASB13, RAB14, XTBD1, TMEM62, TOLLIP, MRPS11, SPRYD4, MMAA, ATP6V1F, SIRT2, VIRMA, CSRNP2, SH3RF1, PRMT3, PIGT,
TIPIN, IBTK, HELZ, SNHG10, SIKE1, RELT, MIR3178, ALG10, RPS15, KLRC2, RBM14, THUMPD1, ZNF621, CLIC4, BTD, PIGC, MRPL44, IFNAR1, SLC29A1, BCAR1, LRRC59, MICAL3, C1QBP, TRAF6, IL6R,
JMJD4, RAD51C, COX5A, PSMB6, APTX, PRSS23, ZNF562, ANKRD50, DZANK1, CCDC92, AKR7A2, SLC7A11, SNRNP200, GPRIN1, PLEKHM3, CBFB, ZMIZ1, RTCA, ACTN1, NME9, RSBN1L, RAB11A, MBIP, ARPP19, AGO1,
NIPBL, PDXDC1, WDR76, MT1E, SC5D, WDR19, KXD1, ZNF101, IPMK, RAD50, ESCO1, RPL24, ATP23, PICK1, EXOSC2, NKIRAS2, NELFB, MAP3K11, KNL1, HSPA9, PEX12, NES, OXSM, IRF9, EGR4,
ARL1, ZNF443, ARL3, CCNT2, TAF13, SAFB2, ESYT1, MKRN2, CS, DXO, TMEM45A, PDHB, RDH13, PDE4A, ZC3H11A, FBXO32, LTA4H, SPAG9, SNRPA, SEC24D, VPS13D, PEX13, PRECSIT, EDC4, PPM1G,
HMOX1, TEX9, PLCG1, PRKAR2B, MRPL39, RSRC2, THAP5, CCDC87, TNRC6B, RPAP2, HRK, RP9, MOGS, SREK1IP1, ZFP37, OSR2, SECISBP2L, LY6K, RPL34, MCF2L, CAPZA1, ATG4A, EBLN3P, RLF, TMEM101,
PITHD1, HARS2, SLTM, CHP1, PUF60, ATP9B, SKIC3, HLTF, STRAP, GINS1, LSG1, MED23, SLC25A44, CEP192, ACVR1C, ELOVL7, SF3B5, HSPA13, KIF24, ING4, SNX14, APBB3, DAPL1, PGD, COX10,
SEC62, SNX3, FAM110A, ITGAV, GOLIM4, BCAS4, POLR2I, SMARCC2, DCP2, MRM1, BCAT2, NCOR1, PATJ, TGIF2, RPS24, P3H1, SESN2, ASAP1, LSM10, PRKCG, SEMA6A, ITGB3BP, PIK3CA, FAU, CDC50A,
SLX4, FKBP3, RBM4B, AHCYL2, LSM4, RYK, DCXR, SPIN4, GADD45G, MAPRE2, RBM15B, POLR2K, USP20, THAP2, MCAT, GTF3C2, IARS1, HRCT1, NOLC1, NUTF2, RPLP0, TRMT61B, MAK, KLHDC4, PLXNA2,
PMAIP1, INSIG1, DUSP19, POPDC3, RBBP6, CLSTN3, MRPS34, PITPNA, HNRNPUL1, OCIAD2, PRDX4, SDF4, MFSD1, CCDC83, ZNF318, ING3, MAP2K2, NPHP4, RPSA, PRCC, SOWAHB, GPR161, WDR7, RPS19BP1, PEDS1,
CRLF3, OAZ2, G6PC3, ZNF837, POLD2, HGSNAT, MARCHF7, TMCO1, RAB5B, BDKRB2, VTA1, MIR1915, PUM1, PDSS2, BAK1, NUDT18, HEYL, NSL1, ERO1A, LRRC28, PCM1, QRSL1, TMEM25, ALDH1A3, ATE1,
FKBP2, TMX1, ARL8B, NOTCH2NLA, TCF7L2, RUBCN, KRTCAP2, IMPDH2, GOPC, SNRPF, TBL1X, BYSL, BRWD1, KIF13A, LAP3, TRIM14, PSIP1, KCNK5, CREBL2, RFX1, OTUD7B, IFT46, SLC38A9, UXS1, TDRD7,
HASPIN, SHLD2, IDH2, DMAP1, GMEB2, MTIF3, MAP2, ZNF767P, CHCHD2, BIN1, CSTB, PLXNB2, SRSF2, GTF2I, TRAM2, IKZF5, CYRIB, NUP85, BSG, NOP14, CHCHD3, NAPA, SOX9, NELFCD, TMEM219,
SERPINB1, RPS20, PYGO2, NRDC, TRIM37, LENG1, TOP1, ATP6V0C, KPNA4, SSBP1, NEK4, ZDHHC16, FAAH2, HSF2BP, COQ5, SEC14L1, CAB39L, TMEM14B, SLC30A1, GPATCH2, TWF2, NCLN, L2HGDH, TFCP2L1, POLD1,
RPL13, FLT3LG, TEX2, RAB10, KRCC1, NELFA, H2AZ2, CBX8, PLEKHA3, SLC26A2, NBPF3, CLGN, NDUFA13, CTSC, SLC43A1, TRAPPC2B, CNTROB, TOR1A, RNF166, ZBED11, TAOK3, STAT2, HAUS5, CAMK1D, RAD9B,
SMC3, ARHGAP11A, KBTBD7, IK, RNF216, PDF, HSPA4, ELL3, ASXL1, DOCK4, SOCS3, KIFAP3, HACD2, SAV1, SLC38A10, ARK2C, EEF1AKMT2, NCBP1, WDFY1, XPO7, ACAD9, CGB2, WASHC4, MAPK1, NSUN6,
LINC00467, WDR70, SNAPC3, FLVCR1, ANXA1, CETN3, CDC14B, TMEM209, VPS37B, RBM48, ZNF14, COX4I1, BSDC1, EMC8, TIMMDC1, SRP68, IFT38, RPS23, PRKCSH, AFF1, NSUN2, LHX4, MRPL38, CCDC163, DCAF5,
RAB8A, HNRNPF, UROD, HIGD2A, PCMT1, IL15, SIGMAR1, UAP1L1, TMEM107, FEM1C, NAT10, RNPC3, SUPT3H, INVS, B9D2, RAB27B, SOD2, GTF2IRD1, MANEAL, RACGAP1, YJU2, KIF16B, PALS1, NBL1, SSR3,
GRAMD1A, ANKRD54, SETD7, BMPR1A, SEC13, OS9, DDX3X, SCAI, QTMAN, MIR4519, UFL1, SLC35E2B, THSD1P1, BUB1, CUEDC1, SPTLC2, KIF11, PEX3, NPC1, DESI2, ACE, INTS9, TTC13, MYO5C, DHDH,
RHOA, RNGTT, SMG7-AS1, UBE2F-SCLY, BRD3, LINS1, NTHL1, BAZ1B, KBTBD4, SEC24A, ESR2, ZNF37BP, CEP120, TRUB2, RPS6KB1, SRSF11, NUDT4, JPX, PSMD6, PTCD2, STRADB, IL11RA, PRKRA, TSPAN13, PRKAB1,
CTDSPL2, MRPS33, SP8, ANKRD13C, ARFGEF3, SLC4A2, SAMD15, PDK1, SCYL3, WDSUB1, ZMIZ2, APEX1, FAM204A, SLC52A2, RRP9, MARCKS, IL1RAP, MYO9A, NSG2, CASP2, ARHGEF28, WDR55, MAP3K13, ECH1, SASH1,
CDCA7L, RPP40, TBL1XR1, CEP57L1, SCLY, RECQL4, TBC1D17, METTL5, CSNK1E, MAPK14, MAP3K15, TOMM20, TMEM115, TMEM143, SUSD6, ORC1, STN1, ING1, EME2, MBOAT1, YIF1B, TRMT1, MSX1, PREP, AP3M1,
MED8, ACTN4, EEF1D, CDK5R2, UBE2Q2P1, ZKSCAN8, JPT1, AGO3, BMI1, PAICS, PRMT5, TFAM, KCTD5, BBS4, EEF1A2, SIAH2, IL4I1, DDIT4, AP1G1, ABCA3, IFT88, CRBN, UBQLN1, LSM11, RAB11B,
FOXRED2, ELP1, GCSH, MIR3917, FBXO24, ADAM17, COX11, ZNF593, USP12, ZNF714, ASPSCR1, HARS1, ZNF431, EFNB1, TTC21B, PSMB7, ANXA11, SIL1, POLR2M, UBE2Z, SSU72, ZNF41, RIMKLA, RCE1, FBXO22,
PRKAA1, EXD3, PSMA5, MRPL55, TP53INP2, NUDT4B, PCIF1, ZNF195, OTUD6B, ZNF296, MOCS3, SEPTIN9, TAF1B, PAF1, COBLL1, SPIN1, ARF6, SIAH1, ANXA2, CHDH, CHAC2, PRKRIP1, UNC5B, OSMR, FLYWCH1,
FGF19, ZNF354A, DSTYK, DUS2, ARHGAP29, MTHFD2, PPP1R15B, LMBR1L, NUP155, MTMR9, SERBP1, RBFA, DEK, FBXL6, DNAJB9, HNRNPM, TMEM63A, CDK11A, FIBP, NDUFA2, LDHB, NUFIP1, ALDH4A1, MAP4K3, ZNF33B,
IFRD1, FASTKD3, LUC7L3, CRB3, EHD1, CLCN7, POLR1A, NDUFAF4, CASZ1, GFM2, SCAP, CD2AP, HERPUD2, THAP3, RANBP2, TMEM94, GPR160, SGO1, RPL17, TPST1, CHCHD5, POLK, VPS72, H2AX, SNHG15,
BRAP, ZNF451, CHIC2, XKR8, NRBF2, NUP98, ANKRD18A, WDTC1, CCDC180, SLC50A1, MIR4787, DDX59, TRIP4, REV1, TIMM10, SMARCE1, MOB3A, GDF15, DUSP4, ABCG2, H4C2, DDA1, RWDD1, SMPD2, SCNM1,
RHOC, DSP, LEMD2, PXK, ANKRD27, RETSAT, PRR14L, STARD9, MAD1L1, DCUN1D4, MPHOSPH8, AGTPBP1, FPGS, COIL, MYLIP, UTP14A, LYST, SLC9D1, POLR1F, ARHGAP24, ITGA2, DIAPH3, MRPS24, GIN1, ZFAND2B,
ST3GAL6, CEP43, TERF2, ABHD10, PAWR, PROSER1, DNTTIP2, DNMBP, ZNF548, STAM, ZNF592, CCDC57, ACTR5, COQ8B, GYS1, GUK1, TOR2A, COL4A3, RAB11FIP5, ZNF777, MRE11, HNRNPR, TBC1D31, NMT1, MAEA,
MTHFD2L, NAP1L1, SRD5A1, HDAC1, RAB33B, HIBADH, HIF1AN, ACSL3, PDGFC, ARMC2, DEGS1, CBX3, CAMLG, SLC7A5P2, PRRC1, ABHD14A, BFSP1, EFHC1, YBEY, SPC24, SYNGR2, TXNDC17, TMED9, CUTA, AAGAB,
PGM2, EEF2K, NCOA3, LARS1, BRMS1, RNF149, MTF2, MIR2110, ZNF197, CC2D1A, CKB, MAP3K6, RIGI, CFAP57, MTM1, IRF2BP1, UQCRC2, ABCC5, CCDC110, RPS10-NUDT3, LMF1, HES4, CRLS1, GALE, UBE2D4,
MFHAS1, CCDC6, SNX16, CABIN1, UCHL5, CCT6A, ETFA, TP53BP2, PRDM10, HSD17B12, LONP2, SNX10, IFT122, THNSL1, SMARCA4, JRK, RNF44, PDCL3, HELQ, UBA1, SRFBP1, SF3A3, QRICH1, ZNF789, ZCCHC12,
JPT2, RCL1, MIPEP, SNX19, STK4, NBEAL1, FAM117B, GPBP1, TIAM1, S100A2, CIP2A, CASC2, PANX1, USP32, AP4B1, ERLIN2, ADCK5, B3GALNT2, IPPK, VCF1, UGCG, MRPL12, FAM53A, LEO1, ANXA5,
THOC1, ANKS3, PRKACB, GMPPB, EIF3H, MYO5A, MCM6, DEFB135, HIGD2B, HILPDA, GEMIN5, ARHGAP10, PSMD9, MRPL20, RNF20, ARC, CHD8, ZFYVE9, RFC1, CEP112, RPA2, TNFSF9, ACSF3, PCYT1A, ZNF544,
ZNF589, CDCA5, BMP5, TRAK2, MGST3, RAP1B, CEBPG, HMGXB3, TUSC2, MZT2B, INTS1, GGCT, PIBF1, ZNF496, RANBP6, RAB31, MAP3K7, ATL3, KIF3C, LMNB2, LRRC8B, VPS13B, TRIM15, ST7L, PIN4,
COG3, LGR4, MARCHF6, PIP4P2, TM9SF2, HOXA13, PLBD2, SPCS1, DYNLL1, WASF1, NOTUM, NGLY1, UGGT2, WASHC5, ZNF215, WWTR1-AS1, VPS35, GRIK4, ZNF271P, FBXO30, ERLIN1, NME6, DNAJB14, UROS, NHLRC2,
CSAD, INO80B-WBP1, NR2F1-AS1, GCH1, TNS4, CFAP74, JDP2, NT5DC1, PIM1, PRPF8, PCSK9, ZFPL1, TOMM22, NARS1, MTERF4, RPS6KB2, HNRNPH2, UBFD1, EZR, KIFC3, MPST, MRM3, ARL2BP, FAN1, USP6NL,
TIAL1, NR2C2, TMSB10, HACL1, ZMPSTE24, NOC4L, RPS2, FTCDNL1, DVL2, ZNF774, DHODH, CHPF, C2CD4A, TUBB2A, FTSJ1, NUF2, CPAP, CENPO, MLLT11, DEDD2, CCNYL1, CDKN2AIP, HAX1, MRPL58, TRAPPC4,
SNAR-G2, NAA50, NR4A3, CCNA2, MIR4453, RPL23A, APOO, STX10, UNC50, CENPE, COL4A4, METAP1, NOL8, LMOD1, MYOT, SPIRE1, R3HCC1, DNAJC24, IPO11, TMC7, SLC39A11, CTU2, GUSB, CD164, RGP1,
CT62, ATPAF2, CLTB, NOL9, ZNF527, NFKB2, NEMP2, LHPP, GALNT11, PUM3, EXOC5, NDUFA3, SMIM26, NFX1, RLIM, SPAST, SETD2, MANBAL, ZNF286A, ZFAND2A, ELK1, COA7, JUND, DNAJC19, IDI1,
DYNC2I2, TTF1, ELOC, ARFGEF1, CDC42EP2, UBXN1, PPP2R2A, CPSF7, DISC1, ALKBH5, REV3L, FKBP14, TSPAN17, PDE7A, CIAO1, CNOT6, TTC7A, BORCS8, IFT56, PFAS, DUS1L, PSMA7, CYP4V2, ACP2, LRIG2,
CENPF, NUDT6, KCTD12, RPP38, RAB17, APPL1, CCDC137, DMAC2L, RPL22L1, FZD9, BAG5, RPS16, AARS2, TSNAX-DISC1, PDP2, SLC22A5, RTN4IP1, MRPS12, SLC66A1, TXNDC11, IKBIP, CDT1, BROX, NIF3L1, PPIB,
TBC1D19, DGCR6L, TSLIG3C, LACTB2, TANC1, ANO8, SNAI3, DFFA, ROR1, EIF3M, ANAPC16, PACRGL, TATDN3, NSUN3, CCDC15, DDX20, BMAL1, CALM1, SERPINB9, SEPTIN10, SYNRG, SAYSD1, FDPS, MILIP, PCCA,
FAM43A, MRPS14, VGF, WDFY2, OPA1, UBE2I, MRPL49, TOR3A, PLEKHH3, DEF6, TP53INP1, CDC25A, TOMM40L, GPCPD1, MOSPD1, RPL10A, PSMA6, LRRC61, SF3A1, RIOK1, TBC1D22A, ATAD2, BLOC1S3, PARP16, EIF4H,
TM7SF2, GPR108, MRPS7, B4GALT5, SWI5, TUBE1, GFOD2, RAET1K, TMEM181, LYRM7, PSMD1, STOML1, TMEM132A, KLHL21, ZNF706, COMMD6, EPG5, SMG9, PIGX, PIGY, MSN, COG8, CDK11B, SEPTIN7P2, PDIA4,
FBXL9P, UBR4, DHX38, RHOT1, EIF3E, ERGIC1, TBC1D13, ZCCHC3, NABP1, CPSF2, ZNF484, MIR3193, LRP10, AFF4, TCERG1, PSMA2, ZNF204P, DYNC1LI2, CHD9, TTLL1, LNPEP, DSN1, DROSHA, CNOT10, SNAP25,
TMF1, PTP4A2, ESRP2, TUFM, DNAJC1, NR1H2, CTF1, OIP5-AS1, CCDC138, FBXO31, IDE, PHLDA3, TXNDC9, LRRC8C, PRELID3A, TAF6, ZNF23, FAM171A1, DEPDC4, SAE1, MTARC2, AKT1S1, ASAH2B, COX18, VCPKMT,
KLHL20, MGAT2, CDK12, MRPS18A, VPS28, ERH, PNN, RBM14-RBM4, TEC, NBEA, ATP6V1H, APBB2, DPH5, DNAAF10, MXD3, TCF25, CRYL1, RSAD1, RNF220, USP38, REPS1, SUZ12, NAA38, POLR2B, UBE2W,
MAPK12, TSFM, TAPT1-AS1, GEMIN7, TOMM70, ZFAT, KCNK1, BIRC3, SCO1, AGO4, B4GALT7, COQ4, SPTY2D1, USP53, CFAP65, EPHA2, CDK19, DENND1B, CENPC, APIP, MAP3K14, CMTM8, RPS19, CCNG2, SSR1,
SRSF6, GEM, GBA2, TENT2, TRPC1, GTPBP4, SESTD1, SLC25A24, MLXIP, SELENOW, TM7SF3, KCNJ12, CNKSR3, CCNB1, PABIR1, CCN1, BORCS5, PIGN, ENTPD4, METTL27, ZNF513, TCHP, RBP1, ACBD7, SAP30BP,
CDK5RAP1, TATDN2, UTP11, RHEBL1, CMC1, STARD4, RSF1, DNAH14, RND1, NUDCD1, PRICKLE1, TMEM184B, GCAT, ZNF771, RPS6KC1, TERF1, MIR4449, PRAF2, ARFRP1, RNF167, TCEA1, LPP, PHF6, SIRT4, VPS13C,
SLC35E1, PHKB, GDPD1, UTP3, RAD23A, MAP3K1, RNF6, ZNF775, ADSL, SOWAHC, ABHD2, COX16, PPP4R3A, ZW10, B9D1, MIOS, GLIPR1L2, DOCK3, MRPS26, TNFRSF12A, CALCOCO2, OGT, RASSF5, MRPL46, TMEM131,
RALA, RAB6A, HNRNPLL, GLRX5, TLN1, CRACR2A, RPE, AEBP2, ALOXE3, SYNJ1, SASS6, RAB1A, NRF1, NRP2, CIT, SACK1G, ETFDH, CSNK1G3, CDK2AP1, GPR180, KIAA0753, CCDC117, SKP2, MIR3655, BRF2,
RPS10, PHIP, RBM45, ISG15, IGFBP5, YWHAH, SAR1A, CDC42SE1, ZNF25, ATP5F1D, MT1X, CHMP4B, UBTD2, USP10, NPLOC4, PARK7, CWC25, ULK1, ACOX1, PLEKHO1, GPAM, ZNF547, DDX17, STK11IP, TIPARP,
DNAJA1, CHEK2, MESD, WASL, UQCRQ, CASTOR1, AIG1, DDRGK1, EXOC6B, PIAS3, TRIM59, TIMM9, NEMP1, ABHD14A-ACY1, PPP3CA, MLX, FAM53B, KDM4C, SLC25A4, DCLRE1C, MAP4K5, ATL2, PCSK4, NIN, DNAJC2,
TADA3, ZNF251, INO80, STAU2, CEP152, RPGR, H2BC15, OGG1, TXNDC16, DTWD1, TWF1, LENG8, PTRH2, ANKRD40, VTI1B, SEC23IP, SYS1-DBNDD2, MFSD2A, PGAP2, AQP11, GABPB1-IT1, ANKFY1, NSMCE2, ACAA1, COCH,
ZNF180, TIMM17A, POLD4, DRG1, STARD3NL, SLC25A6, NADK2, LYSMD1, FRG1, MTIF2, CRK, BORCS8-MEF2B, POFUT3, XRRA1, FRMD6-AS1, UNK, FAM76A, GAN, ZNF212, UBALD2, STMN1, EPHX1, ABCB7, RPTOR, SACK1D,
CPOX, FGFR2, TRAPPC5, PTAR1, NOS1AP, CCDC126, EXPH5, AVL9, UBE2F, RRM2B, RPS7, PSMD3, CLIP2, RBM18, COPS5, C1GALT1C1, DDX39A, RPS3A, TAF5L, MED1, DPH7, CREB3, NDUFB10, ZNF275, CDK7,
DHX57, SYF2, GNPAT, ACP3, GPS2, MRPS31, MAP1LC3B, ERLEC1, PCF11, CGB1, ZWINT, DCDC1, APRT, SLC25A10, NR3C2, ULK3, WRAP73, PLK1, API5, DHX8, VAMP4, BACE1, GEN1, LRRC58, SENP2,
PWP2, VIM, BMS1P4, IPO13, SEPTIN11, FBXO34, TAF1, PLD6, PMVK, STAT1, SNAR-G1, ATG9A, TMEM79, HOMER1, DGAT1, MIR31HG, PCBP1, SEC16A, KLHL17, RRP15, TTC14, OPA3, GCC1, CDKN3, ERCC6,
TOP3B, AKT2, ZCCHC4, RAB7A, ZNF554, RPS15A, SLC27A4, EEF1G, PRPF31, PI4KA, ELMOD3, RPS3, ARL5A, HAP1, MPV17L2, SACK1H, GTF3C3, KITLG, SLC39A9, STX6, SHARPIN, DSCC1, HEMK1, AIFM1, RAD51,
SPATS2, MAP2K5, BLOC1S6, CCT5, PHKG2, SQOR, IMPACT, ANTKMT, GPALPP1, CEP68, SCAF4, LAMB2, KLF2, MCOLN3, PLS1, NDUFS3, ZNF143, RBM28, SNHG12, LITATS1, ARFGAP2, ZSCAN21, SNHG6, RWDD3, TK1,
PAXBP1, TTYH3, LAMB1, PGK1, DCP1B, FOXN3, ASAP2, CCDC34, CCAR2, B3GAT3, RHOB, TBCCD1, MTRR, TRIM21, AGPS, PREB, PSME3, POC1A, BPGM, ERN1, RNF138, BUD13, DELE1, MCOLN1, OSBPL8,
IQCH, ATP5MG, TMC5, RPS27, LEKR1, UBE4B, SLC43A2, GCC2, AKR1B1, ETV5, BAG3, TTC9, MARS1, DECR1, PPP1CB, NFYB, ZNF623, RRAGA, KDM1B, ATP13A1, SCD, CITED1, RGS9, RPRD1B, AP2B1,
KCTD18, ZNF326, NAA35, ACAD10, DRG2, LPCAT3, TUT7, MED18, QTRT2, FOXJ1, USP30, RAN, SAT1, IER5L, BLM, YTHDF3, RPS8, AKIRIN2, ESYT2, NQO1, ARPC1A, DHDDS, BMPR2, ZNF74, PPM1H,
MRPL47, NEU1, ZFAND5, ALKBH3, FCHO2, RFC3, MSRB1, GOLM2, TGFBR1, ZNF324, ATPAF1, ILKAP, AIMP2, PTMS, SRRM3, IRAK4, DDX18, ZNF747, EIF5A2, RALGAPB, PSME2, GLMN, ABI2, OSGEP, TIMM44,
MCUB, SRP19, MAMLD1, KIAA1586, CAB39, DHRS4L1, TADA2A, ELMOD2, EFCAB7, UFSP2, GPRC5C, RBM25, CALCOCO1, GNB2, PRPF18, ZRANB3, TOP3A, MED24, FSIP1, ZNF37A, PPFIBP1, CEP250, NSA2, GADD45A, AMN1,
PRCD, IDH3G, POT1, SPOP, FNIP2, MRPL9, SMCHD1, SERTAD2, SAP30L-AS1, ACOT13, CDK4, CDC123, DDB2, VPS26C, UBR2, PPP6C, SLC4A11, B4GALT1, GNPNAT1, GLIPR1L1, TPD52L2, AFG3L2, ST3GAL3, NEK9, EEF1A1,
GLYR1, ENO2, NDUFA6, LOH12CR2, MYO5B, BBS2, HOMER3, PEDS1-UBE2V1, MCRIP1, ADGRV1, MDH1, RRP1B, NDUFS8, GALT, PRDM4, RTKN2, NDRG3, FSD1L, SBDS, CDK5RAP3, SS18, NABP2, BCLAF1, LRRC20, EFNA4,
SLC25A16, ZC3HC1, PARP1, FOSL1, NBEAL2, NDUFB8, SAR1B, B4GALNT1, ARRDC2, CSNK2A1, DNAJB1, THAP7, MTFR1, AP5M1, HDLBP, RBM17, ATRX, PGBD4, TLE6, MIR658, DHX40, TUBD1, AASDHPPT, MRTFB, TAF11,
HOXC9, CCM2, ISM1, RNF115, ASB3, MMP11, CNPPD1, EGLN2, INO80B, COPS4

Experiment (factor, cell type, genome): TCF7L2 HCT116 HG19
